# miR-33-5p

Organism: Mus musculus
Source: TargetScan Mouse
Method: predicted from conserved seed matches in 3' UTRs; 8mer sites are usually the strongest, then 7mer-m8 and 7mer-A1

Predicted targets whose best site is 7mer-1a (187):
Macrod2, Kat6b, Ano8, Dpp10, Add1, Tmem178, Pdpk1, Ankrd12, Ddx46, Tsc22d2, Nrxn1, Nova1, Smarca5, Zfp36l1, Pld5, Arpc2, Zbtb46, Larp4b, Rab8b, Ap5m1, Rimbp2, Neurog2, Qki, Epha4, Spp1,
Wdfy3, Nrip1, Lingo1, Plekha5, Nutf2, Dmgdh, Erp29, Zswim6, Osbpl6, Celf2, Unc79, Ldlrad4, Ahcyl1, Vps35, Dab2ip, Rgs17, Ankrd13c, Asxl2, Samtor, Rps6kb1, Aff3, Ubr5, Rnf186, Cilk1, Eef1akmt2,
Tfcp2l1, Reep1, Dlgap2, Lin28a, Flrt1, Msrb3, Erbin, Sgip1, Ppp1r9a, Gpr135, Dnajc15, Mrpl49, Crebrf, Hnrnpa3, Fgf12, Ppp4r4, Orc4, Brwd3, Rora, Dennd5b, Crk, Gscdt, Slc39a8, Esrrg, Cend1,
Pcdh7, Cacna1d, Pja2, F13a1, Rfx7, Sim2, Lrrc39, Meis1, Mtf1, Tardbp, Foxp1, Rims2, Lrrc4, Sema3a, Nav3, Fhip1a, Cep68, C8b, Dync1li2, Ncoa2, Adgrb3, Cpeb3, Ebag9, Ddx3x, Tbcel,
Pdzd8, Srebf1, Zfhx4, Ets1, Ndnf, Zfpm2, Anp32a, Cadm2, Fam120a, Twist1, Lratd1, Gm10797, Strbp, Npc1, Onecut3, Zbtb34, Desi1, Phactr2, Hs3st4, Bcl11b, Grm8, Nnt, Ubn2, Glra1, Ola1,
Oaf, Ptbp3, Slc6a5, Cpeb2, 1700024G13Rik, Tbc1d12, Esd, H3f3a, Sh3kbp1, Robo2, Grin3a, Rbpms2, Lrrc4c, Mob1b, Ark2c, Kcnmb2, Rpgrip1l, Cpeb4, Eif2s2, Nrn1, Dach1, Sntb2, Hcn1, Rdh14, Atp11c,
Nlgn1, Lnpk, Smad7, Uncx, Dcun1d1, Nfyc, Septin7, Zfp292, Hoxd10, Rnf115, Ttll7, Onecut1, Sh2b3, Kmt2e, Rock1, Jade1, Scyl2, Ncoa3, Kcna4, Alx4, Hoxc13, Mboat2, Agl, Bmp2k, Pcdha10,
Srsf3, Hoxc10, Evi2a, Kctd1, Ric1, Pdik1l, Ado, Kcnq1, mt-Nd2, Nhlh2, Cul5, Metrnl

Predicted targets whose best site is 7mer-m8 (116):
- Slc30a1 (solute carrier family 30 (zinc transporter), member 1)
- Calml4 (calmodulin-like 4)
- Ccne1 (cyclin E1)
- Zcchc14 (zinc finger, CCHC domain containing 14)
- S1pr1 (sphingosine-1-phosphate receptor 1)
- Hmx3 (H6 homeobox 3)
- Rlim (ring finger protein, LIM domain interacting)
- Gdi2 (GDP dissociation inhibitor 2)
- Hmgcr (3-hydroxy-3-methylglutaryl-Coenzyme A reductase)
- Ugt8a (UDP galactosyltransferase 8A)
- Rgma (repulsive guidance molecule family member A)
- Gas1 (growth arrest specific 1)
- Usp32 (ubiquitin specific peptidase 32)
- Zmpste24 (zinc metallopeptidase, STE24)
- Gigyf1 (GRB10 interacting GYF protein 1)
- Rag1 (recombination activating 1)
- Ptgfrn (prostaglandin F2 receptor negative regulator)
- Map4k4 (mitogen-activated protein kinase kinase kinase kinase 4)
- Fgf14 (fibroblast growth factor 14)
- Kpna4 (karyopherin subunit alpha 4)
- St18 (suppression of tumorigenicity 18)
- Hipk1 (homeodomain interacting protein kinase 1)
- Chn2 (chimerin 2)
- Wee1 (WEE 1 homolog 1 (S. pombe))
- Nr4a2 (nuclear receptor subfamily 4, group A, member 2)
- Kcns3 (potassium voltage-gated channel, delayed-rectifier, subfamily S, member 3)
- Adamts3 (ADAM metallopeptidase with thrombospondin type 1 motif 3)
- Braf (B-Raf proto-oncogene, serine/threonine kinase)
- Mtch2 (mitochondrial carrier 2)
- Ubap2l (ubiquitin-associated protein 2-like)
- Etfrf1 (electron transfer flavoprotein regulatory factor 1)
- Camk2g (calcium/calmodulin-dependent protein kinase II gamma)
- Ndufb9 (NADH:ubiquinone oxidoreductase subunit B9)
- Mmp16 (matrix metallopeptidase 16)
- Vcan (versican)
- Dock11 (dedicator of cytokinesis 11)
- Shank2 (SH3 and multiple ankyrin repeat domains 2)
- Cdc42bpa (CDC42 binding protein kinase alpha)
- Entpd4b (ectonucleoside triphosphate diphosphohydrolase 4B)
- Mrps25 (mitochondrial ribosomal protein S25)
- Pcgf3 (polycomb group ring finger 3)
- Gabra4 (gamma-aminobutyric acid type A receptor subunit alpha 4)
- Mlxip (MLX interacting protein)
- Ccny (cyclin Y)
- Mospd1 (motile sperm domain containing 1)
- Tcf4 (transcription factor 4)
- Clpx (caseinolytic mitochondrial matrix peptidase chaperone subunit)
- Cdc23 (CDC23 cell division cycle 23)
- Aldoart2 (aldolase 1 A, retrogene 2)
- Trpm3 (transient receptor potential cation channel, subfamily M, member 3)
- Atp1b1 (ATPase, Na+/K+ transporting, beta 1 polypeptide)
- Ppara (peroxisome proliferator activated receptor alpha)
- Olfm1 (olfactomedin 1)
- Fbxw7 (F-box and WD-40 domain protein 7)
- Grik2 (glutamate receptor, ionotropic, kainate 2 (beta 2))
- Il17ra (interleukin 17 receptor A)
- Cand1 (cullin associated and neddylation disassociated 1)
- Nfix (nuclear factor I/X)
- Samd4 (sterile alpha motif domain containing 4)
- Ctbp2 (C-terminal binding protein 2)
- Etv1 (ets variant 1)
- Tanc2 (tetratricopeptide repeat, ankyrin repeat and coiled-coil containing 2)
- Sec24c (SEC24 homolog C, COPII coat complex component)
- Ntn1 (netrin 1)
- Morf4l1 (mortality factor 4 like 1)
- Syncrip (synaptotagmin binding, cytoplasmic RNA interacting protein)
- Tmem126a (transmembrane protein 126A)
- Cadps (Ca2+-dependent secretion activator)
- Fip1l1 (factor interacting with PAPOLA and CPSF1)
- Apbb2 (amyloid beta precursor protein binding family B member 2)
- Slitrk3 (SLIT and NTRK-like family, member 3)
- Emx2 (empty spiracles homeobox 2)
- Rgs7bp (regulator of G-protein signalling 7 binding protein)
- Msr1 (macrophage scavenger receptor 1)
- Cdkn3 (cyclin dependent kinase inhibitor 3)
- Kpna3 (karyopherin subunit alpha 3)
- Satb2 (special AT-rich sequence binding protein 2)
- Csnk1d (casein kinase 1, delta)
- Lgi1 (leucine-rich repeat LGI family, member 1)
- Gdnf (glial cell line derived neurotrophic factor)
- Tnks (tankyrase, TRF1-interacting ankyrin-related ADP-ribose polymerase)
- Esco1 (establishment of sister chromatid cohesion N-acetyltransferase 1)
- Eml6 (echinoderm microtubule associated protein like 6)
- Snrk (SNF related kinase)
- Grtp1 (GH regulated TBC protein 1)
- Mdga2 (MAM domain containing glycosylphosphatidylinositol anchor 2)
- Mapk6 (mitogen-activated protein kinase 6)
- Mthfd2l (methylenetetrahydrofolate dehydrogenase (NADP+ dependent) 2-like)
- Hycc2 (hyccin PI4KA lipid kinase complex subunit 2)
- Scn1a (sodium channel, voltage-gated, type I, alpha)
- Prdm11 (PR domain containing 11)
- Meis2 (Meis homeobox 2)
- Srek1 (splicing regulatory glutamine/lysine-rich protein 1)
- Tcp1 (t-complex protein 1)
- Kctd16 (potassium channel tetramerisation domain containing 16)
- Pnma2 (paraneoplastic antigen MA2)
- Iqsec2 (IQ motif and Sec7 domain 2)
- Cck (cholecystokinin)
- Gpr88 (G-protein coupled receptor 88)
- Hadhb (hydroxyacyl-CoA dehydrogenase trifunctional multienzyme complex subunit beta)
- Npat (nuclear protein in the AT region)
- Mlst8 (MTOR associated protein, LST8 homolog (S. cerevisiae))
- Kcnd3 (potassium voltage-gated channel, Shal-related family, member 3)
- Sema7a (sema domain, immunoglobulin domain (Ig), and GPI membrane anchor, (semaphorin) 7A)
- Cntn4 (contactin 4)
- Pacsin1 (protein kinase C and casein kinase substrate in neurons 1)
- Cnnm1 (cyclin M1)
- Btbd2 (BTB domain containing 2)
- Tfdp2 (transcription factor Dp 2)
- Slc26a7 (solute carrier family 26, member 7)
- Ddx5 (DEAD box helicase 5)
- Camta1 (calmodulin binding transcription activator 1)
- Nfia (nuclear factor I/A)
- Sgcd (sarcoglycan, delta (dystrophin-associated glycoprotein))
- Irs2 (insulin receptor substrate 2)
- Eef1a1 (eukaryotic translation elongation factor 1 alpha 1)

Predicted targets whose best site is 8mer (100):
Dut Tmem212 Crot Pcdh15 Onecut2 Cacna1c Kcnv1 Nufip2 Hmga2 Epha8 Pi4k2a Aldh3a2 Zfp449 St3gal2 Pim3 Ippk Enpp1 Ttc28 Brcc3 B3galt2 Amer2 Oxsr1 Rfx3 Cfap47 Map3k7
Cdk6 Cpt1a Cntn1 Prkaa1 Tgfbr1 Il1rapl1 Abca1 Plekha8 Adra2a Kcns2 Thbd Gm614 Tmem86a Zfp281 Ebf1 Pgam5 Dlk1 Naa30 Usp7 Rap2a Nipal4 Hoxa3 Atp8b1 Kctd4 Ywhah
Ankrd44 En2 Zfp831 Hipk2 Arid5b Prickle2 Zc3h12c Skida1 Hnrnpa2b1 Abhd2 Luzp2 Cirsr Nrg3 Trim2 Cntln Stau2 Acadsb Gria3 Phf12 Synj2bp Zfp516 Pim1 Clstn2 Sirt6 Gspt1
Klf7 Pdgfra Glcci1 Ctnnd1 Cdr2l Kcnq5 Setd7 Atp10b Tph2 Slc12a5 Gm20489 Dusp4 Bend7 Map3k3 Macir Spin1 Gm28635 Foxc1 Kcnma1 Ski Erbb4 Six4 Naa15 Slc25a25 Fcgr2b
